2-(2-Benzofuranyl)-2-imidazoline
Homo sapiens, DSigDB

Evidence: ChEMBL activity

Targets (2):
- CYP1A2 (cytochrome P450 family 1 subfamily A member 2): AC50 5011.87 nM
- HSD17B10 (hydroxysteroid 17-beta dehydrogenase 10): Potency 31622.8 nM
